Therapeutic Target Database, patented-recorded target

Drugs by highest clinical status
Patented: Indazole derivative 5 (inhibitor); PMID25656651-Compound-42 (inhibitor)

Function: Coordinates actin remodeling through tyrosine phosphorylation of proteins controlling cytoskeleton dynamics like WASF3 (involved in branch formation); ANXA1 (involved in membrane anchoring); DBN1, DBNL, CTTN, RAPH1 and ENAH (involved in signaling); or MAPT and PXN (microtubule-binding proteins). Phosphorylation of WASF3 is critical for the stimulation of lamellipodia formation and cell migration. Involved in the regulation of cell adhesion and motility through phosphorylation of key regulators of these processes such as BCAR1, CRK, CRKL, DOK1, EFS or NEDD9. Phosphorylates multiple receptor tyrosine kinases and more particularly promotes endocytosis of EGFR, facilitates the formation of neuromuscular synapses through MUSK, inhibits PDGFRB-mediated chemotaxis and modulates the endocytosis of activated B-cell receptor complexes. Other substrates which are involved in endocytosis regulation are the caveolin (CAV1) and RIN1. Moreover, ABL1 regulates the CBL family of ubiquitin ligases that drive receptor down-regulation and actin remodeling. Phosphorylation of CBL leads to increased EGFR stability. Involved in late-stage autophagy by regulating positively the trafficking and function of lysosomal components. ABL1 targets to mitochondria in response to oxidative stress and thereby mediates mitochondrial dysfunction and cell death. In response to oxidative stress, phosphorylates serine/threonine kinase PRKD2 at 'Tyr-717'. ABL1 is also translocated in the nucleus where it has DNA-binding activity and is involved in DNA-damage response and apoptosis. Many substrates are known mediators of DNA repair: DDB1, DDB2, ERCC3, ERCC6, RAD9A, RAD51, RAD52 or WRN. Activates the proapoptotic pathway when the DNA damage is too severe to be repaired. Phosphorylates TP73, a primary regulator for this type of damage-induced apoptosis. Phosphorylates the caspase CASP9 on 'Tyr-153' and regulates its processing in the apoptotic response to DNA damage. Phosphorylates PSMA7 that leads to an inhibition of proteasomal activity and cell cycle transition blocks. ABL1 acts also as a regulator of multiple pathological signaling cascades during infection. Several known tyrosine-phosphorylated microbial proteins have been identified as ABL1 substrates. This is the case of A36R of Vaccinia virus, Tir (translocated intimin receptor) of pathogenic E. coli and possibly Citrobacter, CagA (cytotoxin-associated gene A) of H. pylori, or AnkA (ankyrin repeat-containing protein A) of A. phagocytophilum. Pathogens can highjack ABL1 kinase signaling to reorganize the host actin cytoskeleton for multiple purposes, like facilitating intracellular movement and host cell exit. Finally, functions as its own regulator through autocatalytic activity as well as through phosphorylation of its inhibitor, ABI1. Regulates T-cell differentiation in a TBX21-dependent manner. Phosphorylates TBX21 on tyrosine residues leading to an enhancement of its transcriptional activator activity. Non-receptor tyrosine-protein kinase that plays a role in many key processes linked to cell growth and survival such as cytoskeleton remodeling in response to extracellular stimuli, cell motility and adhesion, receptor endocytosis, autophagy, DNA damage response and apoptosis.
EC number: EC 2.7.10.2
Class: Kinase
Synonyms: p150 T315I; T315I Abl; Proto-oncogene tyrosine-protein kinase ABL1 T315I; Proto-oncogene c-Abl T315I; JTK7 T315I; C-ABL T315I; Abl T315I; Abelson tyrosine-protein kinase 1 T315I; Abelson murine leukemia viral oncogene homolog 1 T315I
Gene: ABL1
Target: ABL T315I mutant (ABL T315I)
